Organism: Mus musculus
Source: miEAA, miRBase Family precursor

microRNAs (4):
mmu-mir-302a, mmu-mir-302b, mmu-mir-302c, mmu-mir-302d

microRNA set: mir-302
